sensory perception of bitter taste
Gallus gallus, Gene Ontology annotations

The series of events required to receive a bitter taste stimulus, convert it to a molecular signal, and recognize and characterize the signal. This is a neurological process.

Identifier: GO:0050913
Synonyms: bitter taste perception
Parent terms: is a sensory perception of taste
Child terms with annotated genes: detection of chemical stimulus involved in sensory perception of bitter taste (5)
Aspect: biological process
Evidence codes: IEA electronic annotation

Genes annotated directly (2):
- A0A8V0YAN8: involved in, IEA
- CALHM1 (calcium homeostasis modulator 1): involved in, IEA

Further genes annotated to more specific terms (5):
GNAT2 LOC101747503 RTP2 TAS2R40 TAS2R7
